Gene list: snx27
Species: Homo sapiens
Database: Harmonizome dataset GeneRIF Biological Term Annotations
Description: sorting nexin family member 27. This gene encodes a member of the sorting nexin family, a diverse group of cytoplasmic and membrane-associated proteins involved in endocytosis of plasma membrane receptors and protein trafficking through these compartments. All members of this protein family contain a phosphoinositide binding domain (PX domain). A highly similar protein in mouse is responsible for the specific recruitment of an isoform of serotonin 5-hydroxytryptamine 4 receptor into early endosomes, suggesting the analogous role for the human protein. [provided by RefSeq, Jul 2008] (NCBI Entrez Gene Database, 81609)
Set type: biological term
Association: gene-biological term associations from literature-supported statements describing functions of genes
Measurement: association by literature curation

Genes (5):
ABCC4 ARHGEF7 CYTIP SNX27 VPS26A
